Organism: Bos taurus
Source: Gene Ontology annotations
Aspect: cellular component
Evidence codes: IEA electronic annotation

Genes annotated directly (1):
- CASP2 (caspase 2): part of, IEA

Further genes annotated to more specific terms (73):
UBR1, PIGK, PSMD7, PSMD14, PIGT, CAPNS1, PSMD8, PSMC6, PSMA1, SPCS3, SPCS2, IMMP2L, PSMD10, PSMA4, MBL2, PSMD5, PSMB2, PSMC4, PSMD12, PSMA2, SEC11C, PSMB5, PSMB7, PSMB9, PSMC5,
A0A3Q1LX83, PLAU, PSMC3, A0A3Q1MBI9, FADD, ADRM1, PLAUR, PSMB4, PSMB1, PSMD1, PSMD3, SEC11A, PSMB6, VCP, PMPCB, PSMB8, ESPL1, PIGS, PSMD13, PSME1, PSME2, SEM1, PSME4, PSMD11, PSMD4,
PSMA3, PSMD6, PSMA6, PSMD9, PSMB10, UQCRC1, GPAA1, UBQLN4, CASP9, PSMA5, LOC781197, CFLAR, PIGU, PSMA8, PSMC2, PSMD2, SPCS1, PSME3, PSMA7, PSMB11, PRICKLE1, PMPCA, PSMB3

GO term: endopeptidase complex
A protein complex which is capable of endopeptidase activity.
Identifier: GO:1905369
Parent terms: is a peptidase complex
Child terms with annotated genes: proteasome complex (49); caspase complex (9); mitochondrial processing peptidase complex (3); serine-type endopeptidase complex (11); separase-securin complex (1)
